Organism: Saccharomyces cerevisiae
Source: YeastEnrichr library GO Biological Process 2018
Set type: genes annotated to a Gene Ontology biological process

Genes (11):
- ELG1 (Elg1p)
- SRS2 (DNA helicase SRS2)
- MSH6 (mismatch repair ATPase MSH6)
- FOB1 (replication fork barrier binding protein FOB1)
- PAP2 (non-canonical poly(A) polymerase PAP2)
- HHO1 (histone H1)
- CDC73 (Cdc73p)
- PAF1 (Paf1p)
- SIR2 (NAD-dependent histone deacetylase SIR2)
- MTE1 (Mte1p)
- TEN1 (Ten1p)

Gene list: negative regulation of DNA metabolic process (GO:0051053)
